Organism: Rattus norvegicus
Source: Rat Genome Database disease ontology annotations
Evidence codes: ISO sequence orthology

Genes annotated directly (1):
- Gna11 (G protein subunit alpha 11): ISO from CTD; ISO from OMIM; ISO from ClinVar PMID:25741868

Disease: familial hypocalciuric hypercalcemia 2
A familial hypocalciuric hypercalcemia that has material basis in heterozygous mutation in the GNA11 gene on chromosome 19p13.
Identifier: DOID:0060701
Synonyms: familial benign hypercalcemia, type 2; familial benign hypercalcemia, type II; familial hypocalciuric hypercalcemia type 2; familial hypocalciuric hypercalcemia, type II; FBH2; FHH type 2
Parent terms: is a familial hypocalciuric hypercalcemia
